tRNA dihydrouridine synthase activity
Rattus norvegicus, Gene Ontology annotations

Catalysis of the reaction: a 5,6-dihydrouridine in tRNA + NAD(P)+ = a uridine in tRNA + H+ + NAD(P)H.

Identifier: GO:0017150
Parent terms: is a RNA dihydrouridine synthase activity; is a catalytic activity, acting on a tRNA
Child terms with annotated genes: tRNA-dihydrouridine16 synthase activity (1); tRNA-dihydrouridine17 synthase activity (1); tRNA-dihydrouridine20 synthase activity (1); tRNA-dihydrouridine47 synthase activity (1); tRNA-dihydrouridine20a synthase activity (1); tRNA-dihydrouridine20b synthase activity (1)
Aspect: molecular function
Evidence codes: IBA biological aspect of ancestor; IEA electronic annotation; ISO sequence orthology

Genes annotated directly (4):
- Dus1l (dihydrouridine synthase 1-like): enables, IEA; IBA
- Dus2 (dihydrouridine synthase 2): enables, IEA; ISO
- Dus3l (dihydrouridine synthase 3-like): enables, IEA; IBA
- Dus4l (dihydrouridine synthase 4-like): enables, IEA
